Gene set: monoacylglycerol metabolic process
Species: Homo sapiens
Database: Harmonizome dataset GO Biological Process Annotations 2023
Link: http://amigo.geneontology.org/amigo/term/GO_0046462
Set type: biological process
Association: gene-biological process associations from curated gene annotations
Measurement: association by literature curation

Genes (14):
ABHD12 ABHD12B ABHD16B ABHD16A FAAH DGAT1 AWAT2 MOGAT3 MGLL DGAT2L6 PLA2G4A ABHD6 MOGAT2 DGAT2
